Organism: Homo sapiens
Source: miEAA, NPInter precursor

microRNAs (3):
- hsa-mir-107
- hsa-mir-206
- hsa-mir-29c

microRNA set: AC012146.7
